Organism: Homo sapiens
Source: Probes & Drugs

Targets (11):
- ALDH1A1 (aldehyde dehydrogenase 1 family member A1): biochemical pActivity 4.75
- ALOX15 (arachidonate 15-lipoxygenase): biochemical pActivity 4.6
- FFP: biochemical pActivity 4.4
- GAA (alpha glucosidase): biochemical pActivity 5.1
- HPGD (15-hydroxyprostaglandin dehydrogenase): biochemical pActivity 4.65
- HSD17B10 (hydroxysteroid 17-beta dehydrogenase 10): biochemical pActivity 4.85
- HTT (huntingtin): biochemical pActivity 4.45
- MAPT (microtubule associated protein tau): biochemical pActivity 4.53
- POLB (DNA polymerase beta): biochemical pActivity 6.0
- RORC (RAR related orphan receptor C): biochemical pActivity 4.6
- TGR: biochemical pActivity 4.35

Compound: WAY-310983
